# E2F4

Organism: Homo sapiens
Source: miEAA, TransmiR Transcription factors precursor

microRNAs (419):
hsa-let-7a-1 hsa-let-7d hsa-let-7e hsa-let-7f-1 hsa-let-7g hsa-let-7i hsa-mir-101-2 hsa-mir-10393 hsa-mir-10394 hsa-mir-10395 hsa-mir-10396a hsa-mir-10399 hsa-mir-103a-2 hsa-mir-10523 hsa-mir-106b hsa-mir-1178 hsa-mir-1180 hsa-mir-1181 hsa-mir-1183 hsa-mir-12127 hsa-mir-12130 hsa-mir-12136 hsa-mir-1225 hsa-mir-1227 hsa-mir-1228
hsa-mir-1229 hsa-mir-1233-1 hsa-mir-1234 hsa-mir-1236 hsa-mir-1244-1 hsa-mir-1248 hsa-mir-1253 hsa-mir-1255a hsa-mir-1255b-2 hsa-mir-125a hsa-mir-1266 hsa-mir-1270 hsa-mir-1271 hsa-mir-1273c hsa-mir-1276 hsa-mir-1278 hsa-mir-128-1 hsa-mir-1288 hsa-mir-1289-1 hsa-mir-1291 hsa-mir-1292 hsa-mir-1302-4 hsa-mir-1303 hsa-mir-1304 hsa-mir-1306
hsa-mir-1307 hsa-mir-130b hsa-mir-1322 hsa-mir-148a hsa-mir-149 hsa-mir-1539 hsa-mir-15a hsa-mir-15b hsa-mir-16-1 hsa-mir-16-2 hsa-mir-17 hsa-mir-1825 hsa-mir-1843 hsa-mir-185 hsa-mir-18a hsa-mir-1908 hsa-mir-191 hsa-mir-1913 hsa-mir-19a hsa-mir-19b-1 hsa-mir-20a hsa-mir-21 hsa-mir-22 hsa-mir-2277 hsa-mir-2278
hsa-mir-2355 hsa-mir-23b hsa-mir-24-1 hsa-mir-2467 hsa-mir-25 hsa-mir-26a-1 hsa-mir-26b hsa-mir-27b hsa-mir-2909 hsa-mir-296 hsa-mir-298 hsa-mir-301a hsa-mir-301b hsa-mir-30c-1 hsa-mir-30e hsa-mir-3115 hsa-mir-3121 hsa-mir-3122 hsa-mir-3127 hsa-mir-3128 hsa-mir-3134 hsa-mir-3138 hsa-mir-3140 hsa-mir-3143 hsa-mir-3146
hsa-mir-3153 hsa-mir-3157 hsa-mir-3159 hsa-mir-3162 hsa-mir-3163 hsa-mir-3165 hsa-mir-3166 hsa-mir-3173 hsa-mir-3177 hsa-mir-3178 hsa-mir-3180-1 hsa-mir-3180-2 hsa-mir-3180-3 hsa-mir-3180-4 hsa-mir-3180-5 hsa-mir-3181 hsa-mir-3188 hsa-mir-3193 hsa-mir-3198-2 hsa-mir-3199-2 hsa-mir-32 hsa-mir-3202-1 hsa-mir-320b-2 hsa-mir-324 hsa-mir-339
hsa-mir-33a hsa-mir-33b hsa-mir-361 hsa-mir-3610 hsa-mir-3615 hsa-mir-3618 hsa-mir-3620 hsa-mir-3621 hsa-mir-3648-2 hsa-mir-3652 hsa-mir-3654 hsa-mir-3655 hsa-mir-3657 hsa-mir-3662 hsa-mir-3677 hsa-mir-3912 hsa-mir-3913-1 hsa-mir-3913-2 hsa-mir-3916 hsa-mir-3917 hsa-mir-3922 hsa-mir-3939 hsa-mir-3940 hsa-mir-3942 hsa-mir-424
hsa-mir-425 hsa-mir-4258 hsa-mir-4270 hsa-mir-4292 hsa-mir-4301 hsa-mir-4427 hsa-mir-4440 hsa-mir-4441 hsa-mir-4444-1 hsa-mir-4449 hsa-mir-4453 hsa-mir-4466 hsa-mir-4470 hsa-mir-4473 hsa-mir-4474 hsa-mir-4479 hsa-mir-4482 hsa-mir-4485 hsa-mir-4489 hsa-mir-449a hsa-mir-449b hsa-mir-449c hsa-mir-4511 hsa-mir-4514 hsa-mir-4517
hsa-mir-4519 hsa-mir-4520-2 hsa-mir-4521 hsa-mir-4522 hsa-mir-4530 hsa-mir-454 hsa-mir-4633 hsa-mir-4638 hsa-mir-4642 hsa-mir-4648 hsa-mir-4657 hsa-mir-4659a hsa-mir-4660 hsa-mir-4663 hsa-mir-4666a hsa-mir-4672 hsa-mir-4673 hsa-mir-4674 hsa-mir-4677 hsa-mir-4683 hsa-mir-4687 hsa-mir-4688 hsa-mir-4690 hsa-mir-4691 hsa-mir-4706
hsa-mir-4707 hsa-mir-4709 hsa-mir-4715 hsa-mir-4716 hsa-mir-4720 hsa-mir-4726 hsa-mir-4727 hsa-mir-4728 hsa-mir-4734 hsa-mir-4738 hsa-mir-4741 hsa-mir-4744 hsa-mir-4745 hsa-mir-4747 hsa-mir-4748 hsa-mir-4751 hsa-mir-4753 hsa-mir-4754 hsa-mir-4755 hsa-mir-4761 hsa-mir-4765 hsa-mir-4766 hsa-mir-4771-2 hsa-mir-4775 hsa-mir-4779
hsa-mir-4781 hsa-mir-4782 hsa-mir-4784 hsa-mir-4793 hsa-mir-4800 hsa-mir-4804 hsa-mir-4999 hsa-mir-499a hsa-mir-5000 hsa-mir-5003 hsa-mir-5004 hsa-mir-5009 hsa-mir-503 hsa-mir-5088 hsa-mir-5094 hsa-mir-5187 hsa-mir-544b hsa-mir-548a-3 hsa-mir-548aa-2 hsa-mir-548ar hsa-mir-548bb hsa-mir-548d-1 hsa-mir-548e hsa-mir-548l hsa-mir-548o-2
hsa-mir-548u hsa-mir-550a-1 hsa-mir-554 hsa-mir-5582 hsa-mir-5583-2 hsa-mir-5585 hsa-mir-561 hsa-mir-5688 hsa-mir-5690 hsa-mir-5695 hsa-mir-5697 hsa-mir-5706 hsa-mir-571 hsa-mir-5787 hsa-mir-579 hsa-mir-580 hsa-mir-590 hsa-mir-591 hsa-mir-593 hsa-mir-597 hsa-mir-604 hsa-mir-6070 hsa-mir-6077 hsa-mir-6079 hsa-mir-6081
hsa-mir-609 hsa-mir-611 hsa-mir-613 hsa-mir-6133 hsa-mir-614 hsa-mir-623 hsa-mir-624 hsa-mir-625 hsa-mir-632 hsa-mir-635 hsa-mir-636 hsa-mir-638 hsa-mir-639 hsa-mir-640 hsa-mir-641 hsa-mir-643 hsa-mir-6501 hsa-mir-6505 hsa-mir-6511a-1 hsa-mir-6511b-1 hsa-mir-6512 hsa-mir-6514 hsa-mir-6515 hsa-mir-6529 hsa-mir-658
hsa-mir-661 hsa-mir-663a hsa-mir-664a hsa-mir-664b hsa-mir-6721 hsa-mir-6728 hsa-mir-6729 hsa-mir-6737 hsa-mir-6739 hsa-mir-6741 hsa-mir-6742 hsa-mir-6743 hsa-mir-6747 hsa-mir-6748 hsa-mir-6749 hsa-mir-675 hsa-mir-6750 hsa-mir-6752 hsa-mir-6755 hsa-mir-6758 hsa-mir-6759 hsa-mir-6762 hsa-mir-6764 hsa-mir-6766 hsa-mir-6767
hsa-mir-6768 hsa-mir-6769a hsa-mir-6770-1 hsa-mir-6770-3 hsa-mir-6773 hsa-mir-6776 hsa-mir-6777 hsa-mir-6778 hsa-mir-6780a hsa-mir-6782 hsa-mir-6783 hsa-mir-6786 hsa-mir-6789 hsa-mir-6791 hsa-mir-6793 hsa-mir-6794 hsa-mir-6797 hsa-mir-6798 hsa-mir-6799 hsa-mir-6801 hsa-mir-6802 hsa-mir-6803 hsa-mir-6804 hsa-mir-6807 hsa-mir-6810
hsa-mir-6816 hsa-mir-6819 hsa-mir-6823 hsa-mir-6824 hsa-mir-6825 hsa-mir-6832 hsa-mir-6833 hsa-mir-6835 hsa-mir-6838 hsa-mir-6839 hsa-mir-6840 hsa-mir-6842 hsa-mir-6847 hsa-mir-6848 hsa-mir-6849 hsa-mir-6852 hsa-mir-6853 hsa-mir-6857 hsa-mir-6862-1 hsa-mir-6862-2 hsa-mir-6877 hsa-mir-6878 hsa-mir-6883 hsa-mir-6884 hsa-mir-6886
hsa-mir-6887 hsa-mir-6888 hsa-mir-6889 hsa-mir-6890 hsa-mir-6893 hsa-mir-7-1 hsa-mir-7108 hsa-mir-7110 hsa-mir-7113 hsa-mir-761 hsa-mir-762 hsa-mir-765 hsa-mir-769 hsa-mir-7703 hsa-mir-7705 hsa-mir-7706 hsa-mir-7845 hsa-mir-7854 hsa-mir-7856 hsa-mir-7974 hsa-mir-7976 hsa-mir-8055 hsa-mir-8063 hsa-mir-8066 hsa-mir-8072
hsa-mir-8077 hsa-mir-8085 hsa-mir-8086 hsa-mir-9-3 hsa-mir-922 hsa-mir-924 hsa-mir-92a-1 hsa-mir-92b hsa-mir-93 hsa-mir-933 hsa-mir-937 hsa-mir-938 hsa-mir-939 hsa-mir-940 hsa-mir-942 hsa-mir-943 hsa-mir-9718 hsa-mir-9851 hsa-mir-99b
